Organism: Caenorhabditis elegans
Source: WormEnrichr library GO Biological Process GeneRIF
Set type: genes linked to the term through PubMed papers that mention both

Genes (32):
cfz-2, daf-2, dma-1, dpy-18, dsh-1, hif-1, hlh-17, hst-3.1, hst-3.2, ire-1, kal-1, let-7, lin-17, lin-23, lin-44, mbr-1, mls-2, mnm-2, nab-1, ppk-1, prkl-1, rab-10, rab-28, sad-1, src-1,
sup-26, unc-116, unc-3, unc-40, vab-1, vab-3, vang-1

Gene list: regulation of dendrite development (GO:0050773)
